Organism: Drosophila melanogaster
Source: FlyEnrichr library GO Biological Process 2018
Set type: genes annotated to a Gene Ontology biological process

Genes (21):
Baldspot bond CG16904 CG17821 CG18609 CG30008 CG31141 CG31522 CG31523 CG33110 CG5326 CG6660 CG8534 CG9458 CG9459 Elo68alpha Elo68beta eloF Elovl7 Sc2 sit

Gene list: very long-chain fatty acid biosynthetic process (GO:0042761)
